Rho protein signal transduction
Homo sapiens, Harmonizome dataset GO Biological Process Annotations 2025

A series of molecular signals within the cell that are mediated by a member of the Rho family of proteins switching to a GTP-bound active state. (Gene Ontology, GO_0007266)

Link: http://amigo.geneontology.org/amigo/term/GO:0007266
Set type: biological process
Association: gene-biological process associations from curated gene annotations
Measurement: association by literature curation

Genes (56):
- ADGRG1 (adhesion G protein-coupled receptor G1)
- ADRA2A (adrenoceptor alpha 2A)
- AGTR1 (angiotensin II receptor type 1)
- ARHGAP1 (Rho GTPase activating protein 1)
- ARHGAP27 (Rho GTPase activating protein 27)
- ARHGAP29 (Rho GTPase activating protein 29)
- ARHGAP35 (Rho GTPase activating protein 35)
- ARHGAP4 (Rho GTPase activating protein 4)
- ARHGAP5 (Rho GTPase activating protein 5)
- ARHGAP6 (Rho GTPase activating protein 6)
- ARHGDIA (Rho GDP dissociation inhibitor alpha)
- ARHGDIB (Rho GDP dissociation inhibitor beta)
- ARHGDIG (Rho GDP dissociation inhibitor gamma)
- ARHGEF1 (Rho guanine nucleotide exchange factor 1)
- ARHGEF11 (Rho guanine nucleotide exchange factor 11)
- ARHGEF3 (Rho guanine nucleotide exchange factor 3)
- ARHGEF7 (Rho guanine nucleotide exchange factor 7)
- C15orf62 (chromosome 15 open reading frame 62)
- CDC42EP1 (CDC42 effector protein 1)
- CDC42EP2 (CDC42 effector protein 2)
- CDC42EP3 (CDC42 effector protein 3)
- CDC42EP4 (CDC42 effector protein 4)
- CDC42EP5 (CDC42 effector protein 5)
- CDH13 (cadherin 13)
- CELSR1 (cadherin EGF LAG seven-pass G-type receptor 1)
- COL1A2 (collagen type I alpha 2 chain)
- CTNNAL1 (catenin alpha like 1)
- EPS8 (EGFR pathway substrate 8, signaling adaptor)
- EPS8L1 (EPS8 signaling adaptor L1)
- EPS8L2 (EPS8 signaling adaptor L2)
- EPS8L3 (EPS8 signaling adaptor L3)
- GNA12 (G protein subunit alpha 12)
- GNA13 (G protein subunit alpha 13)
- LIMK1 (LIM domain kinase 1)
- LRRK2 (leucine rich repeat kinase 2)
- MYO9B (myosin IXB)
- NGFR (nerve growth factor receptor)
- NTN1 (netrin 1)
- PDPN (podoplanin)
- PHACTR4 (phosphatase and actin regulator 4)
- PLEKHG5 (pleckstrin homology and RhoGEF domain containing G5)
- PLEKHG7 (pleckstrin homology and RhoGEF domain containing G7)
- RACGAP1 (Rac GTPase activating protein 1)
- RHOA (ras homolog family member A)
- RHOB (ras homolog family member B)
- RHOD (ras homolog family member D)
- RHOG (ras homolog family member G)
- RIPOR1 (RHO family interacting cell polarization regulator 1)
- ROCK1 (Rho associated coiled-coil containing protein kinase 1)
- ROCK2 (Rho associated coiled-coil containing protein kinase 2)
- ROPN1B (rhophilin associated tail protein 1B)
- RTKN (rhotekin)
- SHTN1 (shootin 1)
- TAX1BP3 (Tax1 binding protein 3)
- VPS72 (vacuolar protein sorting 72 homolog)
- WAS (WASP actin nucleation promoting factor)
